gpi
Homo sapiens, Harmonizome dataset GeneRIF Biological Term Annotations

glucose-6-phosphate isomerase. This gene encodes a member of the glucose phosphate isomerase protein family. The encoded protein has been identified as a moonlighting protein based on its ability to perform mechanistically distinct functions. In the cytoplasm, the gene product functions as a glycolytic enzyme (glucose-6-phosphate isomerase) that interconverts glucose-6-phophsate and fructose-6-phosphate. Extracellularly, the encoded protein (also referred to as neuroleukin) functions as a neurotrophic factor that promotes survival of skeletal motor neurons and sensory neurons, and as a lymphokine that induces immunoglobulin secretion. The encoded protein is also referred to as autocrine motility factor based on an additional function as a tumor-secreted cytokine and angiogenic factor. Defects in this gene are the cause of nonspherocytic hemolytic anemia and a severe enzyme deficiency can be associated with hydrops fetalis, immediate neonatal death and neurological impairment. Alternative splicing results in multiple transcript variants. [provided by RefSeq, Jan 2014] (NCBI Entrez Gene Database, 2821)

Set type: biological term
Association: gene-biological term associations from literature-supported statements describing functions of genes
Measurement: association by literature curation

Genes (31):
- ADIPOQ (adiponectin, C1Q and collagen domain containing)
- AKT1 (AKT serine/threonine kinase 1)
- ALPL (alkaline phosphatase, biomineralization associated)
- APOH (apolipoprotein H)
- BST2 (bone marrow stromal cell antigen 2)
- CD40 (CD40 molecule)
- CD52 (CD52 molecule)
- CRIPTO (cripto, EGF-CFC family member)
- F2 (coagulation factor II, thrombin)
- G6PD (glucose-6-phosphate dehydrogenase)
- GPAA1 (glycosylphosphatidylinositol anchor attachment 1)
- GPC3 (glypican 3)
- GPI (glucose-6-phosphate isomerase)
- KLRK1 (killer cell lectin like receptor K1)
- M6PR (mannose-6-phosphate receptor, cation dependent)
- MAPK1 (mitogen-activated protein kinase 1)
- MAPK3 (mitogen-activated protein kinase 3)
- MDGA1 (MAM domain containing glycosylphosphatidylinositol anchor 1)
- MICA (MHC class I polypeptide-related sequence A)
- NODAL (nodal growth differentiation factor)
- PGAP1 (post-GPI attachment to proteins inositol deacylase 1)
- PIGM (phosphatidylinositol glycan anchor biosynthesis class M)
- PIGU (phosphatidylinositol glycan anchor biosynthesis class U)
- PIGV (phosphatidylinositol glycan anchor biosynthesis class V)
- PRNP (prion protein (Kanno blood group))
- TFF1 (trefoil factor 1)
- TFPI (tissue factor pathway inhibitor)
- ULBP2 (UL16 binding protein 2)
- UMOD (uromodulin)
- VWF (von Willebrand factor)
- WNT3A (Wnt family member 3A)
